CAGCCCA
Homo sapiens, miEAA, miRBase Seed family mature

microRNAs (2):
hsa-miR-4690-3p hsa-miR-5685
